CK1D/Csnk1d
Mus musculus, PTMsigDB

Category: kinase substrate sites curated by PhosphoSitePlus

Substrates and sites (4):
- Ctnnb1 (catenin beta 1): S45; S47
- Dnmt1 (DNA methyltransferase 1): S146
- Per2 (period circadian clock 2): S91; T964; T71; S693; S776; T1237; S528; T800; S538; S659; S997; S662; T92; T84; T554; S933; S531; S69; S697; S980; S618; S939; T793; T622; S545; S797; T998; S624; S1238; S763; T866; T868; S544; S802; S796; S981; T770; S525; T858; S758; S807; S799; S971
- Vangl2 (VANGL planar cell polarity 2): S84; S5; S82
